congenital hemolytic anemia
Homo sapiens, Alliance of Genome Resources disease annotations

Hemolytic anemia due to various intrinsic defects of the erythrocyte.

Identifier: DOID:589
Synonyms: ANEMIA, NEONATAL HEMOLYTIC, FATAL AND NEAR-FATAL; congenital hemolytic anaemia; congenital hemolytic anemias; FAMILIAL HEMOLYTIC ANEMIA; hereditary hemolytic anaemia; Hereditary Hemolytic Anemia
Parent terms: is a physical disorder; is a hemolytic anemia
Child terms with annotated genes: overhydrated hereditary stomatocytosis (1); dehydrated hereditary stomatocytosis (3); X-linked congenital hemolytic anemia (1); hereditary spherocytosis (16); congenital dyserythropoietic anemia (10); hereditary elliptocytosis (5); hemoglobinopathy (67); congenital nonspherocytic hemolytic anemia (14); glucosephosphate dehydrogenase deficiency (5)
Evidence codes: IAGP association of genotype and phenotype; IEP expression pattern

Associated genes (5):
- GPI (glucose-6-phosphate isomerase): implicated, IAGP PMID:9856489; IAGP PMID:8499925
- GSR (glutathione-disulfide reductase): marker, IEP PMID:947404
- HBB (hemoglobin subunit beta): implicated, IAGP PMID:1520632
- RHCE (Rh blood group CcEe antigens): implicated, IAGP
- SLC4A1 (solute carrier family 4 member 1 (Diego blood group)): implicated, IAGP PMID:16227998

Further genes annotated to more specific terms (101):
- GCLC (glutamate-cysteine ligase catalytic subunit)
- PIEZO1 (piezo type mechanosensitive ion channel component 1 (Er blood group))
- EPHB4 (EPH receptor B4)
- GPX1 (glutathione peroxidase 1)
- VEGFA (vascular endothelial growth factor A)
- ANK1 (ankyrin 1)
- ADD2 (adducin 2)
- SEC23A (SEC23 homolog A, COPII component)
- HP (haptoglobin)
- LBR (lamin B receptor)
- CTTN (cortactin)
- HFE (homeostatic iron regulator)
- SLC4A4 (solute carrier family 4 member 4)
- HBE1 (hemoglobin subunit epsilon 1)
- NPPB (natriuretic peptide B)
- KIF23 (kinesin family member 23)
- HBA2 (hemoglobin subunit alpha 2)
- HMBS (hydroxymethylbilane synthase)
- PIEZO2 (piezo type mechanosensitive ion channel component 2)
- ACKR1 (atypical chemokine receptor 1 (Duffy blood group))
- PKLR (pyruvate kinase L/R)
- TNF (tumor necrosis factor)
- SLC4A8 (solute carrier family 4 member 8)
- HBG2 (hemoglobin subunit gamma 2)
- IL6 (interleukin 6)
- AK1 (adenylate kinase 1)
- COL1A1 (collagen type I alpha 1 chain)
- CD36 (CD36 molecule (CD36 blood group))
- GSS (glutathione synthetase)
- GSTT1 (glutathione S-transferase theta 1)
- F3 (coagulation factor III, tissue factor)
- DIAPH3 (diaphanous related formin 3)
- EPB41 (erythrocyte membrane protein band 4.1)
- SEC23B (SEC23 homolog B, COPII component)
- EPB42 (erythrocyte membrane protein band 4.2)
- SFTPA1 (surfactant protein A1)
- MDFIC (MyoD family inhibitor domain containing)
- GATA1 (GATA binding protein 1)
- ALAD (aminolevulinate dehydratase)
- SLC4A3 (solute carrier family 4 member 3)
- RACGAP1 (Rac GTPase activating protein 1)
- F2 (coagulation factor II, thrombin)
- PECAM1 (platelet and endothelial cell adhesion molecule 1)
- C3 (complement C3)
- MBL2 (mannose binding lectin 2)
- TGFB1 (transforming growth factor beta 1)
- PPP1R15A (protein phosphatase 1 regulatory subunit 15A)
- INS (insulin)
- RHAG (Rh associated glycoprotein)
- CDAN1 (codanin 1)
- PGF (placental growth factor)
- APOE (apolipoprotein E)
- TPI1 (triosephosphate isomerase 1)
- ALB (albumin)
- HK1 (hexokinase 1)
- G6PD (glucose-6-phosphate dehydrogenase)
- CYB5R1 (cytochrome b5 reductase 1)
- MAN2A1 (mannosidase alpha class 2A member 1)
- NT5C3A (5'-nucleotidase, cytosolic IIIA)
- IL10 (interleukin 10)
- TERT (telomerase reverse transcriptase)
- HMOX1 (heme oxygenase 1)
- NOS3 (nitric oxide synthase 3)
- PON1 (paraoxonase 1)
- HLA-DQB1 (major histocompatibility complex, class II, DQ beta 1)
- IFNG (interferon gamma)
- SLC4A7 (solute carrier family 4 member 7)
- SPTA1 (spectrin alpha, erythrocytic 1)
- HBA1 (hemoglobin subunit alpha 1)
- CFB (complement factor B)
- HAMP (hepcidin antimicrobial peptide)
- GSTM1 (glutathione S-transferase mu 1)
- ATRX (ATRX chromatin remodeler)
- CYB5A (cytochrome b5 type A)
- LPIN2 (lipin 2)
- IL1B (interleukin 1 beta)
- SLC4A10 (solute carrier family 4 member 10)
- BCL11A (BCL11 transcription factor A)
- HBG1 (hemoglobin subunit gamma 1)
- ATP11C (ATPase phospholipid transporting 11C (ATP11C blood group))
- IGFBP3 (insulin like growth factor binding protein 3)
- SLC4A11 (solute carrier family 4 member 11)
- SLC4A2 (solute carrier family 4 member 2)
- CYB5R3 (cytochrome b5 reductase 3)
- GCH1 (GTP cyclohydrolase 1)
- CDIN1 (CDAN1 interacting nuclease 1)
- HBD (hemoglobin subunit delta)
- APOB (apolipoprotein B)
- GH1 (growth hormone 1)
- HBS1L (HBS1 like translational GTPase)
- MTHFR (methylenetetrahydrofolate reductase)
- SPTB (spectrin beta, erythrocytic)
- AMMECR1 (AMMECR nuclear protein 1)
- CYB5R2 (cytochrome b5 reductase 2)
- SLC4A9 (solute carrier family 4 member 9)
- IL1A (interleukin 1 alpha)
- CD40LG (CD40 ligand)
- KCNN4 (potassium calcium-activated channel subfamily N member 4)
- CYP2C19 (cytochrome P450 family 2 subfamily C member 19)
- KLF1 (KLF transcription factor 1)
- SLC4A5 (solute carrier family 4 member 5)
